GO term: negative regulation of phospholipase C/protein kinase C signal transduction
Species: Mus musculus
Database: Gene Ontology annotations
Description: Any process that stops, prevents or reduces the frequency, rate or extent of phospholipase C/protein kinase C signal transduction.
Identifier: GO:0160195
Synonyms: negative regulation of PLC/PKC signal transduction
Parent terms: is a negative regulation of intracellular signal transduction
Regulates: negatively regulates phospholipase C/protein kinase C signal transduction
Aspect: biological process
Evidence codes: IEA electronic annotation; IMP mutant phenotype; ISO sequence orthology

Genes annotated directly (3):
- Dgkd (diacylglycerol kinase, delta): involved in, IMP PMID:17021016
- Dgkg (diacylglycerol kinase, gamma): involved in, IMP PMID:32033984
- Edn1 (endothelin 1): involved in, IEA; ISO
